Disease: sickle cell anemia
Species: Xenopus laevis
Database: Alliance of Genome Resources disease annotations
Description: A sickle cell disease that is characterized by the replacement of both of the beta-globin subunits in hemoglobin with hemoglobin S, resulting in a low number of red blood cells, repeated infections, and periodic episodes of pain.
Identifier: DOID:10923
Synonyms: drepanocytosis; HbS disease; HbSS disease; Hb-SS disease without crisis; hemoglobin S disease; hemoglobin S diseases
Parent terms: is a autosomal recessive disease; is a sickle cell disease
Child terms with annotated genes: acute chest syndrome (9)
Evidence codes: IEA electronic annotation

Associated genes (48):
- gstm1.S (glutathione S-transferase mu 1 S homeolog): implicated via orthology, IEA based on GSTM1 (Hsa)
- gstt1.L (glutathione S-transferase theta 1 L homeolog): implicated via orthology, IEA based on GSTT1 (Hsa)
- nos3.L (nitric oxide synthase 3 L homeolog): implicated via orthology, IEA based on NOS3 (Hsa)
- hbe1.L (hemoglobin subunit epsilon 1 L homeolog): implicated via orthology, IEA based on HBE1 (Hsa)
- hbg2.S (hemoglobin subunit gamma 2 S homeolog): implicated via orthology, IEA based on HBG2 (Hsa)
- slc4a1.S (solute carrier family 4 member 1 (Diego blood group)S homeolog): implicated via orthology, IEA based on SLC4A1 (Hsa)
- cd40lg.S (CD40 ligand (TNF superfamily, member 5, hyper-IgM syndrome) S homeolog): marker via orthology, IEA based on CD40LG (Hsa)
- hbg2.L (hemoglobin subunit gamma 2 L homeolog): implicated via orthology, IEA based on HBG2 (Hsa)
- gch1.L (GTP cyclohydrolase 1 L homeolog): implicated via orthology, IEA based on GCH1 (Hsa)
- f3.S (coagulation factor III (thromboplastin, tissue factor) S homeolog): marker via orthology, IEA based on F3 (Hsa)
- nppb.S (natriuretic peptide B S homeolog): marker via orthology, IEA based on NPPB (Hsa)
- mbl2.L (mannose binding lectin 2 L homeolog): implicated via orthology, IEA based on MBL2 (Hsa)
- gpx1.S (glutathione peroxidase 1 S homeolog): implicated via orthology, IEA based on GPX1 (Hsa)
- alad.L (aminolevulinate dehydratase L homeolog): implicated via orthology, IEA based on ALAD (Hsa)
- cfb.L (complement factor B L homeolog): marker via orthology, IEA based on CFB (Hsa)
- hmox1.S (heme oxygenase 1 S homeolog): marker via orthology, IEA based on HMOX1 (Hsa)
- hmox1.L (heme oxygenase 1 L homeolog): marker via orthology, IEA based on HMOX1 (Hsa)
- pecam1.L (platelet and endothelial cell adhesion molecule 1 L homeolog): marker via orthology, IEA based on PECAM1 (Hsa)
- hba2.S (hemoglobin subunit alpha 2 S homeolog): marker via orthology, IEA based on HBA2 (Hsa)
- hk1.S (hexokinase 1 S homeolog): marker via orthology, IEA based on HK1 (Hsa)
- mthfr.L (methylenetetrahydrofolate reductase (NAD(P)H) L homeolog): implicated via orthology, IEA based on MTHFR (Hsa)
- apob.L (apolipoprotein B L homeolog): implicated via orthology, IEA based on APOB (Hsa)
- bcl11a.L (BCL11A, BAF complex component L homeolog): implicated via orthology, IEA based on BCL11A (Hsa)
- tgfb1.L (transforming growth factor beta 1 L homeolog): marker via orthology, IEA based on TGFB1 (Hsa)
- tnf.L (tumor necrosis factor L homeolog): marker via orthology, IEA based on TNF (Hsa)
- tgfb1.S (transforming growth factor beta 1 S homeolog): marker via orthology, IEA based on TGFB1 (Hsa)
- mthfr.S (methylenetetrahydrofolate reductase (NAD(P)H) S homeolog): implicated via orthology, IEA based on MTHFR (Hsa)
- c3.L (complement C3 L homeolog): implicated via orthology, IEA based on C3 (Hsa)
- hba2.L (hemoglobin subunit alpha 2 L homeolog): marker via orthology, IEA based on HBA2 (Hsa)
- cd36.S (CD36 molecule (CD36 blood group) S homeolog): marker via orthology, IEA based on CD36 (Hsa)
- cd40lg.L (CD40 ligand (TNF superfamily, member 5, hyper-IgM syndrome) L homeolog): marker via orthology, IEA based on CD40LG (Hsa)
- nppb.L (natriuretic peptide B L homeolog): marker via orthology, IEA based on NPPB (Hsa)
- cfb.S (complement factor B S homeolog): marker via orthology, IEA based on CFB (Hsa)
- gch1.S (GTP cyclohydrolase 1 S homeolog): implicated via orthology, IEA based on GCH1 (Hsa)
- bcl11a.S (BCL11A, BAF complex component S homeolog): implicated via orthology, IEA based on BCL11A (Hsa)
- cd36.L (CD36 molecule (CD36 blood group) L homeolog): marker via orthology, IEA based on CD36 (Hsa)
- hk1.L (hexokinase 1 L homeolog): marker via orthology, IEA based on HK1 (Hsa)
- tnf.S (tumor necrosis factor S homeolog): marker via orthology, IEA based on TNF (Hsa)
- slc4a1.L (solute carrier family 4 member 1 (Diego blood group) L homeolog): implicated via orthology, IEA based on SLC4A1 (Hsa)
- f2.S (coagulation factor II, thrombin S homeolog): marker via orthology, IEA based on F2 (Hsa)
- f2.L (coagulation factor II, thrombin L homeolog): marker via orthology, IEA based on F2 (Hsa)
- f3.L (coagulation factor III (thromboplastin, tissue factor) L homeolog): marker via orthology, IEA based on F3 (Hsa)
- c3.S (complement C3 S homeolog): implicated via orthology, IEA based on C3 (Hsa)
- hmbs.L (hydroxymethylbilane synthase L homeolog): implicated via orthology, IEA based on HMBS (Hsa)
- pecam1.S (platelet and endothelial cell adhesion molecule 1 S homeolog): marker via orthology, IEA based on PECAM1 (Hsa)
- gpx1.L (glutathione peroxidase 1 L homeolog): implicated via orthology, IEA based on GPX1 (Hsa)
- apob.S (apolipoprotein B S homeolog): implicated via orthology, IEA based on APOB (Hsa)
- alad.S (aminolevulinate dehydratase S homeolog): implicated via orthology, IEA based on ALAD (Hsa)

Further genes annotated to more specific terms (4):
vegfa.L, cttn.L, cttn.S, vegfa.S
